Organism: Homo sapiens
Source: Human Phenotype Ontology gene annotations

Genes with this phenotype in their diseases (2):
- ACVR1 (activin A receptor type 1): fibrodysplasia ossificans progressiva (OMIM:135100)
- FLNB (filamin B): atelosteogenesis type I (OMIM:108720)

Phenotype: Delayed toe phalanx ossification
Delayed maturation and calcification of any of the toe phalanges.
Identifier: HP:6000952
Parent terms: is a Abnormal foot bone ossification
